# Liver cancer

Organism: Homo sapiens
Source: miEAA, MNDR precursor

microRNAs (23):
hsa-mir-221 hsa-mir-21 hsa-mir-217 hsa-mir-449a hsa-mir-22 hsa-mir-544a hsa-mir-346 hsa-mir-935 hsa-mir-374b hsa-mir-145 hsa-mir-375 hsa-mir-506 hsa-mir-122 hsa-mir-1297 hsa-mir-132 hsa-mir-32 hsa-mir-126 hsa-mir-203a hsa-mir-31 hsa-mir-155 hsa-mir-27a hsa-mir-148b hsa-mir-193b
